GO term: UDP-alpha-D-glucose metabolic process
Species: Candida albicans SC5314
Database: Gene Ontology annotations
Description: The chemical reactions and pathways involving UDP-alpha-D-glucose, a substance composed of alpha-D-glucose in glycosidic linkage with uridine diphosphate.
Identifier: GO:0006011
Synonyms: UDP-glucose metabolism
Parent terms: is a nucleotide-sugar metabolic process
Aspect: biological process
Evidence codes: IBA biological aspect of ancestor; IGI genetic interaction

Genes annotated directly (1):
- UGP1 (UTP glucose-1-phosphate uridylyltransferase): acts upstream of or within, IGI with SGD:S000001518 PMID:20949076 | involved in, IBA
